# Bud31

Organism: Mus musculus
Source: miEAA, NPInter mature

microRNAs (5):
mmu-miR-742-3p, mmu-miR-743a-3p, mmu-miR-298-5p, mmu-miR-1191a, mmu-miR-743b-3p
